Removal of the Flap Intermediate from the C-strand
Homo sapiens, Harmonizome dataset Reactome Pathways

Link: http://www.reactome.org/PathwayBrowser/#/R-HSA-174437
Set type: pathway
Association: protein-pathway associations from curated pathways
Measurement: association by literature curation

Genes (10):
- DNA2 (DNA replication helicase/nuclease 2)
- FEN1 (flap structure-specific endonuclease 1)
- PCNA (proliferating cell nuclear antigen)
- POLD1 (DNA polymerase delta 1, catalytic subunit)
- POLD2 (DNA polymerase delta 2, accessory subunit)
- POLD3 (DNA polymerase delta 3, accessory subunit)
- POLD4 (DNA polymerase delta 4, accessory subunit)
- RPA1 (replication protein A1)
- RPA2 (replication protein A2)
- RPA3 (replication protein A3)
